Organism: Drosophila melanogaster
Source: Alliance of Genome Resources curated wild-type expression

Genes expressed here (2):
- odd (odd skipped): (embryonic stage 15, in situ reporter) PMID:18336071; (late extended germ band stage, in situ reporter) PMID:18336071; 9 more
- Ilp7 (Insulin-like peptide 7): (embryonic stage 17, immunohistochemistry) PMID:18336071; (larval stage, immunohistochemistry) PMID:18336071

Structure: dMP2 Ilp7 neuron of abdominal segment 7
Larval dMP2 neuron located in abdominal segment 7, and which expresses Ilp7.
Identifier: FBbt:00100536
Parent terms: is a larval abdominal 7 neuron; is a larval dMP2 Ilp7 neuron
